# Rfx2 (regulatory factor X, 2 (influences HLA class II expression))

Organism: Mus musculus
Source: TransmiR v3, ChIP-seq

Level 1: binding at a predicted promoter (28):
- mmu-mir-191
- mmu-mir-350
- mmu-mir-27b
- mmu-mir-1970c
- mmu-mir-3086
- mmu-mir-3103
- mmu-mir-12206
- mmu-mir-7047
- mmu-mir-101c
- mmu-mir-339
- mmu-mir-6367
- mmu-mir-935
- mmu-mir-6903
- mmu-mir-25
- mmu-mir-132
- mmu-mir-93
- mmu-mir-130c
- mmu-mir-23b
- mmu-mir-24-1
- mmu-mir-702
- mmu-mir-7240
- mmu-mir-1903
- mmu-mir-212
- mmu-mir-106b
- mmu-mir-7001
- mmu-mir-425
- mmu-mir-6934
- mmu-mir-1271

Level 2: binding at a promoter supported by high-throughput data (24):
mmu-mir-6975, mmu-mir-8090, mmu-mir-872, mmu-mir-6929, mmu-mir-7064, mmu-mir-7670, mmu-mir-7045, mmu-mir-207, mmu-mir-8094, mmu-mir-7220, mmu-mir-7665, mmu-mir-6982, mmu-mir-30d, mmu-mir-681, mmu-mir-3099, mmu-mir-7052, mmu-mir-7000, mmu-mir-3971, mmu-mir-9769, mmu-mir-7049, mmu-mir-709, mmu-mir-92b, mmu-mir-7068, mmu-mir-148b
